Organism: Homo sapiens
Source: Probes & Drugs

Targets (8):
- UL54: inhibitor
- LACZ: inhibitor
- DLG4 (discs large MAGUK scaffold protein 4): inhibitor
- HINT1 (histidine triad nucleotide binding protein 1): biochemical pActivity 4.17; cellular pActivity 4.17
- DNPH1 (2'-deoxynucleoside 5'-phosphate N-hydrolase 1): biochemical pActivity 4.8
- PDE5A (phosphodiesterase 5A): inhibitor
- RPL7 (ribosomal protein L7): inhibitor
- HPRT1 (hypoxanthine phosphoribosyltransferase 1): biochemical pActivity 5.24

Compound: Guanosine-5'-Monophosphate
